NDUFAF3
Homo sapiens, Harmonizome dataset Pathway Commons Protein-Protein Interactions

NADH dehydrogenase (ubiquinone) complex I, assembly factor 3. This gene encodes a mitochondrial complex I assembly protein that interacts with complex I subunits. Mutations in this gene cause mitochondrial complex I deficiency, a fatal neonatal disorder of the oxidative phosphorylation system. Alternatively spliced transcript variants encoding different isoforms have been identified. [provided by RefSeq, Jul 2009] (NCBI Entrez Gene Database, 25915)

Link: http://www.ncbi.nlm.nih.gov/gene/25915
Set type: interacting protein
Association: protein-protein associations from low-throughput or high-throughput protein-protein interaction data
Measurement: association by data aggregation

Genes (577):
AARS2, AASS, ABCB7, ABCC1, ABHD12, ACAD9, ACADVL, ACOT8, ACOT9, ACTB, ACTC1, ACTG1, ADIPOR1, ADNP, AFAP1, AFG3L2, AGK, AIFM1, AKAP8, ALDH18A1, ALDH1B1, ALDH1L2, ALDH2, ALG1, ALYREF,
ANXA2, AP2M1, ARCN1, ARL8A, ASPH, ATAD3A, ATAD3B, ATG2A, ATG2B, ATP1A1, ATP1B3, ATP2A2, ATP5F1A, ATP5F1B, ATP5F1C, ATP5F1D, ATP5MF, ATP5MG, ATP5MK, ATP5PB, ATP5PD, ATP5PF, ATP5PO, ATXN10, ATXN2L,
AUP1, AURKA, AURKB, BAG2, BAG5, BAX, BCAP31, BSG, BZW1, C1QBP, C3, CALM1, CAMK2D, CANX, CAVIN1, CAVIN3, CBFB, CCDC124, CCDC47, CCDC85C, CCT2, CCT5, CCT7, CDIPT, CDYL,
CEP76, CEPT1, CHCHD1, CHCHD3, CHCHD6, CHP1, CKAP4, CLPB, CLPP, CLPX, CLTA, COQ8A, COX17, COX4I1, COX5A, COX6C, COXFA4, CPT2, CSE1L, CTNND1, CTPS1, CYB5B, CYB5R3, CYC1, DAD1,
DAP3, DBT, DDX17, DDX28, DHCR7, DHRS7, DHRS7B, DHX30, DLD, DNAJA1, DNAJA2, DNAJA3, DNAJA4, DNAJB11, DNAJB12, DNAJC11, DNAJC7, DPM1, ECH1, ECI1, ECPAS, ECSIT, EEF1B2, EEF1G, EEF2,
EIF2S1, EIF3I, EIF4A1, ELOB, ELOC, EMD, EP400, EPHX1, EPRS1, ERAL1, ERBIN, ERC1, ERLIN2, ESYT2, ETFA, ETV3, FAM162A, FAM186B, FANCD2, FANCI, FARS2, FASTKD1, FASTKD2, FHL2, FKBP8,
FLAD1, FLNA, FN1, FOSL1, FOXP1, GADD45GIP1, GANAB, GCN1, GEM, GID8, GIGYF1, GLDC, GLUD1, GNAI3, GNB3, GRPEL1, GRSF1, GTF3C3, GTF3C5, GTPBP10, GYG1, HACD3, HADHA, HADHB, HARS2,
HDHD5, HK1, HM13, HNRNPD, HNRNPDL, HNRNPK, HNRNPM, HSD17B10, HSD17B12, HSP90AA1, HSP90AB1, HSPA1B, HSPA6, HSPA9, HSPB1, HSPBP1, HSPD1, IARS1, IGF2BP2, IGF2BP3, IMMT, IMPDH2, IRAK1, IRS4, ISCA1,
KARS1, KPNA2, KPNB1, KRT31, KRT33B, KRT35, KRT36, KRT85, KRTCAP2, LAMP1, LETM1, LGALS1, LMAN1, LMAN2, LMNA, LONP1, LRPPRC, LSM1, LYPLAL1, M6PR, MAD2L1, MAIP1, MALSU1, MARS1, MAX,
MCAT, MCCC2, MCU, ME2, METTL17, MLF2, MLLT11, MMAB, MMS19, MMUT, MOV10, MRM1, MRM3, MRPL1, MRPL10, MRPL11, MRPL12, MRPL13, MRPL14, MRPL15, MRPL16, MRPL17, MRPL18, MRPL19, MRPL2,
MRPL20, MRPL21, MRPL22, MRPL24, MRPL27, MRPL28, MRPL3, MRPL32, MRPL37, MRPL39, MRPL4, MRPL40, MRPL41, MRPL43, MRPL44, MRPL46, MRPL47, MRPL48, MRPL49, MRPL50, MRPL51, MRPL53, MRPL54, MRPL55, MRPL58,
MRPL9, MRPS10, MRPS11, MRPS14, MRPS15, MRPS16, MRPS17, MRPS18A, MRPS18B, MRPS2, MRPS21, MRPS22, MRPS23, MRPS24, MRPS25, MRPS26, MRPS27, MRPS28, MRPS30, MRPS31, MRPS34, MRPS35, MRPS5, MRPS6, MRPS7,
MRPS9, MRRF, MTA2, MTG1, MTIF2, MTPAP, MTRES1, MYC, MZT2B, NABP2, NAP1L1, NDUFA13, NDUFA5, NDUFA8, NDUFA9, NDUFAF4, NDUFB11, NDUFS1, NDUFS2, NDUFS3, NDUFS4, NDUFS7, NDUFS8, NDUFV1, NGRN,
NIPSNAP1, NME4, NOA1, NOMO3, NONO, NSUN4, NUCLEOLIN, NUP205, NUP93, OAT, OPA1, OSBPL8, OXA1L, P3H1, PABPC1, PARP1, PARS2, PCBP1, PCBP2, PCCB, PCNA, PCYOX1, PDK3, PDLIM7, PGAM5,
PGRMC1, PGRMC2, PHB1, PHB2, PHGDH, PHLDB2, PMPCA, PMPCB, PNKD, PNPT1, POLDIP2, POLR2H, POLRMT, PPP2CB, PPP2R1A, PPP2R1B, PPP2R5C, PPP6C, PRDX4, PRDX5, PRKDC, PRORP, PRPF6, PSMD2, PSMD6,
PTCD1, PTCD3, PTRH2, PUS1, PUSL1, PYCR2, QPCTL, RAB10, RAB11A, RAB14, RAB1A, RAB1B, RAB21, RAB5C, RAB6A, RAB7A, RAD23A, RANBP1, RANBP9, RARS1, RARS2, RBBP4, RBFA, RBMS2, RBPJ,
RCC1L, RCN1, RCN2, RFC4, RFT1, RIF1, RNF130, RPL12, RPL13, RPL15, RPL17, RPL18, RPL19, RPL21, RPL22, RPL23, RPL23A, RPL26, RPL27, RPL29, RPL3, RPL35, RPL36, RPL4, RPL5,
RPL6, RPL7, RPL8, RPLP1, RPLP2, RPN1, RPN2, RPS14, RPS27, RPS27L, RPS28, RPS3A, RPS4X, RPS6, RPSA, RPUSD3, RPUSD4, RUNX1, RUVBL1, RUVBL2, SACM1L, SARS2, SCAMP3, SCO2, SDF2L1,
SDF4, SDHA, SEC22B, SEC61A1, SEC61B, SERBP1, SERPINH1, SFXN1, SH3BP4, SHMT2, SKP1, SLC16A1, SLC1A5, SLC25A1, SLC25A10, SLC25A11, SLC25A12, SLC25A13, SLC25A18, SLC25A3, SLC25A4, SLC25A5, SLC25A6, SLC37A4, SLC3A2,
SLIRP, SMC4, SMTN, SNRPF, SPTLC1, SPTLC2, SRP9, SRPRB, SRSF2, SSBP1, SSR1, SSR3, SSR4, ST13, STAT2, STAT3, STIP1, STOML2, STUB1, SUCLA2, SUPT5H, SUPV3L1, SURF1, SV2A, SYNGR1,
SYNJ2BP, TAGLN2, TARS2, TCF12, TECR, TEFM, TF, TFAM, TFB1M, TFRC, THNSL1, TIMM10, TIMM21, TIMM23, TIMM50, TKT, TM9SF2, TMED10, TMED2, TMEM109, TMEM205, TMEM33, TMLHE, TMX1, TNPO2,
TNPO3, TNS2, TOMM22, TOMM70, TOP1, TP53, TRIM21, TRIM28, TRMT10C, TRUB2, TSN, TTC1, TTC4, TUBA4A, TUBB, TUBB2A, TUBB3, TUBB4A, TUBB4B, TUBB6, TUFM, TWNK, TXN, UBA52, UBC,
UBE2C, UFL1, UQCRC1, UQCRC2, UQCRFS1, USP7, VAMP3, VAPA, VARS2, VAT1, VDAC1, VDAC2, VDAC3, VIM, WDR45, XPO1, XPO5, XPOT, XRCC5, YARS2, YBX1, YME1L1, YWHAB, YWHAE, YWHAZ,
ZMPSTE24, ZNG1F
